Thrombocytopenia with congenital dyserythropoietic anemia
Homo sapiens, Orphanet rare diseases and associated genes

A rare hematological disorder characterized by moderate to severe thrombocytopenia with hemorrhages with or without the presence of mild to severe anemia. The disease affects almost exclusively males.

Identifier: ORPHA:67044
Parent terms: is a Congenital dyserythropoietic anemia; is a Isolated hereditary giant platelet disorder

Associated genes (1):
- GATA1 (GATA binding protein 1): disease-causing germline mutation(s)
